Organism: Canis lupus familiaris
Source: Gene Ontology annotations
Aspect: molecular function
Evidence codes: IEA electronic annotation

Genes annotated directly (1):
- DMC1 (DNA meiotic recombinase 1): enables, IEA

Further genes annotated to more specific terms (278):
TERF1, A0A8I3PKK5, CHD4, DNA2, DCLRE1A, POLM, POLN, DNASE2, TOP2B, NEIL3, RFC1, RAD51C, TDP1, A0A8I3MM17, EXD2, CHD1L, A0A8I3PCD0, CHD1, A0A8I3P5K7, RECQL5, MUS81, PIF1, TTF2, TP53, ASTE1,
RAD51, ERCC5, TWNK, POLG, A0A8I3Q9P7, ALKBH4, SRCAP, NME1, SND1, SETX, DNTT, DKC1, A0A8I3RSZ0, RUVBL1, POLA1, TOP1, A0A8I3NA25, SUPV3L1, ZRANB3, A0A8I3RVL9, POLD4, ASCC3, A0A8I3MXU3, TOP3B, CHTF18,
TET3, A0A8I3NAD0, SMARCA1, DFFB, MPG, A0A8I3MRU3, A0A8I3NC32, A0A8I3RXJ6, RPS3, MCM5, A0A8I3NYA5, NEIL1, MSH2, A0A8I3RRJ0, ERCC2, A0A8I3PM04, MBD4, DNASE1L3, RAD54L2, A0A8I3RTS3, A0A8I3PGY0, HFM1, RFC5, SMARCD3, REV1,
MEIOB, A0A8I3PR69, MUTYH, TERT, LIG3, A0A8I3N826, ERCC4, DNMT1, MRE11, POLI, APEX2, A0A8I3ND54, A0A8I3S9J4, TET1, ISG20, G3BP1, ALKBH3, TATDN3, A0A8I3NQC2, RTEL1, XRCC1, A0A8I3NR59, RFC4, TOP2A, RAD17,
DCLRE1B, FANCM, THAP9, A0A8I3PEE9, A0A8I3RXR6, FTO, A0A8I3PSC0, APEX1, A0A8I3QY77, POLB, METTL4, LIG1, TDP2, UPF1, DNMT3A, EXOG, EXO5, A0A8I3S5F9, SMUG1, RAD51B, DDX11, A0A8I3MNZ0, ERCC6, ALKBH1, RAD54L,
A0A8I3S3Z8, PCNA, GEN1, RBBP4, TREX1, SPO11, ARID1A, NME7, REV3L, WRN, A0A8I3PCM6, A0A8I3PN30, HELB, HLTF, ENDOG, CDK7, MCM3, POLK, CHD7, TET2, MCMDC2, SMARCAD1, SMARCC1, MCM9, MCM6,
NEIL2, DHX30, POLE, TERF2, CHD2, A0A8I3MAN9, A0A8I3N1G2, A0A8I3PND9, TEP1, A0A8I3PIT3, FBH1, IGHMBP2, XRCC6, UNG, A0A8I3MQY8, PGBD5, A0A8I3Q0V8, POLH, A0A8I3QZC7, RAD50, MCM4, DNASE2B, PLD4, TDG, DNMT3B,
DNASE1, A0A8I3MZF9, DNASE1L2, NME5, PMS1, MLH3, SMARCE1, CECR2, SMARCD1, ZGRF1, APLF, REXO2, MSH5, MCM7, DDX1, RFC3, NAV2, CHD8, A0A8I3PU77, FAN1, BIVM, OGG1, A0A8I3MAX1, ATAD5, A0A8I3MH18,
A0A8I3QJ55, LIG4, FEN1, A0A8I3RP06, RAD51D, BTAF1, ANKLE1, RAD54B, A0A8I3P6F9, HELQ, MSH4, CHD5, DICER1, HELLS, PLD3, DNASE1L1, DCLRE1C, SMARCA5, EXO1, SLX1A, A0A8I3PT40, RAD9A, WRNIP1, A0A8I3NV24, DAXX,
MCM2, NTHL1, RECQL4, ALKBH2, A0A8I3MRN0, A0A8I3S056, MYD88, RECQL, SMARCAL1, WAPL, SMARCB1, ENDOV, A0A8I3QJH4, MGME1, A0A8I3NWX3, POLD3, INO80, ERCC3, PRIMPOL, ERCC6L, XRCC3, A0A8I3RTI6, EME1, A0A8I3N1F7, MSH3,
RAG1, XRCC2, A0A8I3PUD8, TOP3A, A0A8I3P9X6, BRIP1, DHX9, POLQ, NIPBL, CHD6, PMS2, MCM8, POLL, XRCC5, RBBP8, CHD3, MLH1, RUVBL2, DHX36, SNRNP200, MSH6, A0A8I3MCM3, RFC2, BPTF, A0A8I3PE16,
TATDN1, POLG2, BLM

GO term: catalytic activity, acting on DNA
Catalytic activity that acts to modify DNA.
Identifier: GO:0140097
Parent terms: is a catalytic activity, acting on a nucleic acid
Child terms with annotated genes: DNA strand exchange activity (2); DNA ligase activity (3); DNA topoisomerase activity (6); DNA nuclease activity (71); transposase activity (2); ATP-dependent activity, acting on DNA (115); DNA-methyltransferase activity (4); DNA N-glycosylase activity (13); DNA polymerase activity (77); DNA demethylase activity (5); 5'-deoxyribose-5-phosphate lyase activity (6); cohesin loader activity (1); tyrosyl-DNA phosphodiesterase activity (2); DNA 5-methylcytosine dioxygenase activity (3); DNA/DNA annealing activity (7)
